Organism: Danio rerio
Source: Gene Ontology annotations
Aspect: molecular function
Evidence codes: EXP inferred from experiment; IEA electronic annotation

Genes annotated directly (1):
- dtd1: enables, EXP PMID:28362257; IEA

GO term: D-aminoacyl-tRNA deacylase activity
Catalysis of the reaction: a D-aminoacyl-tRNA + H2O = a D-alpha-amino acid + a tRNA + H+.  Removal of a D-amino acid from a charged tRNA.
Identifier: GO:0051499
Parent terms: is a aminoacyl-tRNA deacylase activity
Child terms with annotated genes: D-tyrosyl-tRNA(Tyr) deacylase activity (1)
